PMC7066331-mmc2.xlsx-PGC Vs PGCLCext upInPGCLCext-up Regulated Genes In D4C10 PGCLC Compared To PGC FoldChange 4 Padj 0 05 RPKM In Either Type Is Greater Than 1
Homo sapiens, Enrichr library Rummagene signatures

Study: PMC7066331
Set type: gene sets mined from supplementary tables of open-access papers
Resource: https://rummagene.com/

Labelled up (1270):
A4GALT, AACS, ABCA4, ABCA8, ABCG2, ABHD12B, ABO, ACKR3, ACSF2, ACSS3, ACTA1, ACTA2, ACTB, ACTBL2, ACTC1, ACTG2, ACTN1, ACTR1A, ACVRL1, ADAM12, ADAM19, ADAM33, ADAM9, ADAMTS1, ADAMTS15,
ADAMTS18, ADAMTS19, ADAMTS2, ADAMTS5, ADAMTS9, ADAMTSL1, ADGRA2, ADGRG6, ADGRL4, ADM, ADORA2B, ADRB3, AFAP1L2, AGL, AGMAT, AGPAT3, AGPAT4, AIFM2, AKR1C1, AKR1C2, AKR1C3, AKR1C4, ALCAM, ALDH2, ALPK2,
AMOTL1, ANGPT1, ANGPT2, ANGPTL2, ANGPTL4, ANK3, ANKRD1, ANKRD33B, ANP32A, ANP32CP, ANTXR1, ANXA1, ANXA2, ANXA2P2, ANXA3, ANXA8, ANXA8L1, AP1M2, AP2S1, APLNR, APOBEC3B, APOBEC3D, APOBEC3F, APOBEC3G, APOBEC3H,
AQP1, ARAP3, ARHGAP31, ARHGDIB, ARHGEF40, ARHGEF5, ARL4C, ARL6IP5, ARL8A, ARMCX1, ARMCX2, ARMCX3, ARMCX6, ARRB1, ARSI, ARSJ, ART4, ASPH, ASPHD1, ASS1, ATAD3A, ATAD3B, ATAD3C, ATN1, ATP10A,
ATP1A2, ATP6V0D2, AURKB, AVPI1, AWAT1, AWAT2, AXL, B3GNT2, B3GNT5, B3GNT7, B4GALT1, BARX2, BASP1, BATF3, BCAT1, BCL11A, BCL3, BCL7C, BCL9L, BCO2, BDKRB1, BDKRB2, BEX1, BEX2, BEX3,
BEX4, BGN, BICD1, BIRC3, BMP4, BMP6, BMPER, BNIPL, BOK, BST2, BZW2, C1QTNF6, C3, CA11, CA2, CACNA2D1, CALB2, CALD1, CALHM5, CAMK2D, CAPN1, CAPN2, CAPN6, CAPNS1, CARD11,
CARNS1, CASK, CASP4, CASP5, CASP6, CAV1, CAVIN1, CAVIN2, CAVIN3, CBFA2T3, CBS, CBX6, CCDC141, CCDC184, CCDC80, CCL2, CCL7, CCN1, CCN4, CCNC, CCND1, CD109, CD200, CD24, CD248,
CD276, CD38, CD44, CD63, CD99, CDC42EP1, CDC42EP2, CDC50B, CDCP1, CDH1, CDH10, CDH11, CDH3, CDH4, CDH7, CDHR1, CDKN1A, CDKN1C, CEBPB, CEBPD, CEL, CEMIP, CEMIP2, CER1, CERS4,
CFI, CFTR, CGA, CHI3L1, CHPF, CHPF2, CHRDL2, CHRNA9, CHST11, CHST2, CHSY1, CHSY3, CITED2, CLDN1, CLDN3, CLDN4, CLDN6, CLDN7, CLEC1B, CLEC4D, CLMP, CLSTN2, CLU, CLVS2, CMTM6,
CNMD, CNN1, CNN2, CNTNAP2, COL11A1, COL12A1, COL14A1, COL15A1, COL16A1, COL17A1, COL18A1, COL1A1, COL1A2, COL23A1, COL25A1, COL26A1, COL2A1, COL3A1, COL4A1, COL4A2, COL5A1, COL5A2, COL6A1, COL6A2, COL6A3,
COL8A1, COLEC10, COLEC12, COMT, COMTD1, CORO1B, CPED1, CPNE8, CPS1, CPXM2, CRABP2, CRB2, CREB3L1, CRH, CRHBP, CRLS1, CSGALNACT1, CSRP1, CSTB, CSTF2T, CTIF, CTPS2, CTSC, CUX1, CXCL1,
CXCL14, CXCL2, CXCL3, CXCR4, CYB561D1, CYB5R1, CYBA, CYBRD1, CYGB, CYP2S1, CYSLTR2, CYTL1, CYYR1, DAB1, DAB2, DAP, DBI, DCN, DCPH1, DDAH1, DDR2, DEFB1, DFFA, DFFB, DHRS7,
DIO3, DISP1, DKK1, DKK2, DKK4, DLC1, DLK1, DMKN, DND1, DNMT3B, DNMT3L, DOK4, DPP4, DPYSL3, DRD1, DSC2, DSC3, DSP, DUSP10, DUSP6, DYNLT3, ECSCR, EDIL3, EDN1, EDNRB,
EFEMP2, EFHD2, EFNA2, EFNB1, EFNB2, EGFL6, EGFR, EHD2, EID1, ELF4, ELFN1, ELOF1, EMB, EMC7, EMILIN1, EMILIN2, EML2, EMP1, EMP3, ENG, ENPP2, EOMES, EPAS1, EPDR1, EPHA1,
EPHA10, EPHA2, EPHA7, EPPK1, ERAP1, ERP27, ESAM, ESRP2, ESRRA, ETS1, ETS2, ETV6, EVA1C, EXT1, F11R, F2R, F2RL1, F3, FAAP20, FADS1, FADS2, FAM111A, FAM163A, FAM163B, FAM20A,
FAM20C, FAM43A, FAP, FBLIM1, FBN1, FBXL19, FBXO6, FGF17, FGF7, FGFBP3, FIGN, FIGNL2, FILIP1L, FKBP10, FKBP11, FKBP7, FKBP8, FKBP9, FLI1, FLNC, FLRT2, FLT1, FMOD, FN1, FNDC3B,
FOLR2, FOLR3, FOSL1, FOSL2, FOXA2, FOXB2, FOXF1, FOXH1, FOXQ1, FRAS1, FREM1, FRMD4A, FRMD4B, FRRS1, FRZB, FSCN1, FSHR, FSTL3, FSTL4, FTL, FUCA2, FXYD5, FXYD6, FXYD6P3, FZD2,
FZD6, FZD7, G6PC3, GABARAPL1, GABARAPL3, GABRA3, GABRP, GABRR3, GADD45B, GAL, GALNT2, GALNT3, GALNT5, GAS2, GAS2L3, GATA3, GATA6, GBP1, GBP2, GBP3, GCNT1, GDF15, GDF3, GDF6, GEM,
GFPT2, GFRA1, GIMAP8, GJA1, GJA5, GJB5, GLIPR1, GLO1, GLT8D2, GLUD1, GLUD2, GMPR, GNA14, GNAS, GNG11, GNG2, GPC3, GPC4, GPC6, GPR183, GPR37, GPRC5A, GPX2, GPX7, GPX8,
GREM1, GREM2, GRHL2, GRID2, GRPR, GSTA1, GSTA2, GSTA3, GSTA5, GSTO1, GSTP1, GSTT1, GSTT2, GSTT2B, GULP1, GYPC, H3C13, H3C14, H3C15, HAND1, HAND2, HAPLN1, HAS2, HEG1, HERPUD1,
HES1, HES2, HEXB, HEY1, HGF, HHLA1, HMGA2, HNMT, HOXA11, HOXD10, HOXD11, HPD, HPGDS, HS3ST3A1, HS3ST3B1, HSD17B1, HSD17B14, HSD17B2, HSPA2, HSPB1, HSPB6, HSPB8, HTATIP2, HTRA1, HTRA3,
IFI35, IFIT1, IFIT1B, IFITM1, IFITM2, IFITM3, IFNLR1, IGF1, IGF2, IGFBP3, IGFBP4, IGFBP5, IGFBP7, IGSF1, IGSF10, IKBIP, IL10, IL13RA2, IL18, IL18R1, IL1A, IL1B, IL1R1, IL23R, IL2RB,
IL33, IL33R, IL34, IL7R, INAVA, INHBA, INPP4B, INSYN2B, IQGAP2, IRF2, IRF2BP1, IRS1, IRX1, ISG20, ITGA1, ITGA11, ITGA3, ITGA8, ITGAV, ITGB6, ITLN1, ITLN2, ITPKB, JAG1, KCND2,
KCNK1, KCNMB1, KCNQ3, KCTD11, KDELR1, KDELR3, KDR, KIAA1217, KIF26B, KIFC3, KLF6, KLHL4, KRT10, KRT17, KRT18, KRT19, KRT5, KRT7, KRT8, KYNU, LACTB, LAMB1, LAMC2, LASP1, LAYN,
LBH, LCP1, LDB2, LDLR, LEFTY1, LEFTY2, LGALS1, LGALS3BP, LGI2, LGR5, LIF, LIMA1, LIMD2, LIN7A, LIPA, LIPG, LIPH, LIX1, LMCD1, LMNA, LMNB2, LOX, LPAR1, LPAR5, LPAR6,
LPL, LRFN5, LRP1, LRP2, LRRC1, LRRC32, LRRC4C, LRRN2, LRRN4, LRRTM4, LTBR, LUM, LURAP1L, LXN, LYN, LYSMD2, MAB21L2, MAGED1, MAGED2, MAGEL2, MAL2, MAMDC2, MAML2, MAML3, MAN1A1,
MANEAL, MANF, MAP1B, MAPKAPK2, MARCKS, MASP1, MATN2, MBNL2, MBNL3, MBP, MCHR1, ME1, MEDAG, MEIS3, MEIS3P1, MEIS3P2, MEOX1, MEST, MFAP2, MFAP4, MFAP5, MFGE8, MGLL, MGP, MGST1,
MGST2, MID1, MID2, MIDN, MIXL1, MLC1, MLLT1, MLLT11, MME, MMEL1, MMP1, MMP14, MMP2, MMP25, MMP28, MMP9, MOB3B, MORN1, MOXD1, MPV17L, MPZL1, MPZL2, MRC2, MSC, MSRB3,
MT1X, MT2A, MYCT1, MYD88, MYDGF, MYL4, MYL6, MYL7, MYL9, MYLIP, MYOF, MYRF, NAALAD2, NALCN, NALF1, NANOS3, NAT14, NAV2, NDNF, NEB, NECAB1, NECTIN1, NECTIN2, NEDD9, NEFM,
NET1, NETO2, NFKBID, NGFR, NHS, NHSL2, NIBAN1, NIBAN2, NID1, NID2, NIPAL2, NIPAL4, NMNAT1, NMNAT2, NNMT, NODAL, NOSTRIN, NOTCH1, NPPB, NPR3, NPTX1, NPY, NQO1, NR2F1, NRG1,
NRP1, NT5E, NTRK2, NTRK3, NUB1, OAF, OCIAD2, ODAM, OGFRL1, OIT3, OLFML3, OLIG3, OLR1, OSBPL10, P3H1, P3H2, P3H3, PABPC4L, PACSIN3, PALLD, PALMD, PAPPA, PAPSS1, PAPSS2, PAQR5,
PARVA, PCDH10, PCDH18, PCDH7, PCDHAC2, PCDHB10, PCDHB11, PCDHB12, PCDHB13, PCDHB14, PCDHB16, PCDHB2, PCDHB3, PCDHB5, PCDHB8, PCDHB9, PCDHGA10, PCDHGB6, PCDHGB7, PCDHGC3, PCOLCE, PCP4L1, PDE10A, PDE3A, PDE4B,
PDE4D, PDE7B, PDGFA, PDGFC, PDGFRA, PDGFRB, PDK4, PDLIM3, PDLIM7, PEAR1, PEG10, PEMT, PERP, PFKP, PGAP6, PGLS, PHACTR2, PHLDA1, PHLDA2, PHLDA3, PHLDB2, PID1, PIGR, PIK3R1, PITX1,
PITX2, PJA1, PKD1L1, PKDCC, PKHD1L1, PKM, PKN3, PKP3, PLAAT3, PLAAT5, PLAGL1, PLAT, PLAUR, PLBD1, PLCH2, PLD1, PLD3, PLEC, PLEK2, PLEKHA6, PLEKHG2, PLK2, PLOD1, PLP2, PLPP1,
PLPP3, PLS3, PLTP, PLVAP, PLXNA4, PMEPA1, PMP22, PNP, PON2, POSTN, PPARGC1A, PPDPF, PPIB, PPIC, PPP1R14B, PRAF2, PRAG1, PRDX2, PRICKLE2, PRICKLE3, PRKCE, PRLR, PRNP, PRODH, PROK1,
PRR9, PRRX1, PRSS8, PSENEN, PTAFR, PTGER2, PTGES, PTGR1, PTGS2, PTMS, PTP4A1, PTPRD, PTPRK, PTPRN, PTPRZ1, PTX3, PVR, PXDN, PYCARD, QPCT, RAB13, RAB15, RAB17, RAB25, RAB27B,
RAB31, RAB34, RAB42, RAC2, RAMP1, RAP2C, RARRES1, RASA3, RAVER1, RBMS3, RCN1, RCN3, RCSD1, REEP3, REN, RGL1, RGS5, RHBDL2, RHCE, RHD, RHOB, RHOBTB1, RHOBTB2, RHOD, RHOJ,
RHOU, RIPOR2, RNASEL, RNASET2, RND3, RNF152, RNF207, RNF217, ROBO4, ROR1, RPP25, RPS6KA2, RPS6KB2, RRAS, RSPO2, RSPO3, RTL1, RTL5, RTL8A, RTL8B, RTL8C, S100A11, S100A14, S100A16, S100A3,
S100A4, S100A6, S1PR3, SACK1B, SACK1H, SAMD3, SAMD4A, SARM1, SAT2, SBK1, SBSPON, SCARF2, SCG2, SCG3, SCNN1A, SCRN2, SCUBE2, SDC3, SEL1L3, SELENBP1, SEMA3A, SEMA3C, SEMA3D, SEMA3G, SEMA4C,
SEMA5A, SEMA6A, SERINC1, SERINC2, SERPINB1, SERPINB8, SERPINB9, SERPINE1, SERPINE3, SERPINF1, SERPINH1, SERTAD1, SERTM2, SETBP1, SETD7, SEZ6L2, SFN, SFRP1, SFTPD, SGIP1, SGK1, SGMS1, SGMS2, SH2D4A, SH3BGRL3,
SH3BP4, SH3BP5, SH3GL1, SH3RF2, SH3TC1, SHC1, SHISA3, SHISAL2B, SIK1, SLC16A2, SLC16A3, SLC16A4, SLC17A5, SLC17A9, SLC18B1, SLC1A1, SLC1A3, SLC1A5, SLC22A17, SLC22A3, SLC24A3, SLC25A35, SLC2A1, SLC2A10, SLC2A14,
SLC2A3, SLC35B3, SLC36A4, SLC37A3, SLC38A1, SLC38A2, SLC39A1, SLC39A2, SLC39A8, SLC3A2, SLC43A3, SLC66A1, SLC6A6, SLC6A9, SLC7A1, SLC7A11, SLC7A5, SLIT2, SLIT3, SLITRK6, SLPI, SMARCA1, SMIM10L1, SMIM15, SMIM3,
SMOC1, SMPD1, SMPDL3B, SMTNL2, SNAI2, SNAP25, SNCAIP, SNCG, SOCS3, SOD3, SORBS3, SORD, SOST, SOSTDC1, SOX11, SOX5, SP110, SP5, SP6, SPACA6, SPACDR, SPARC, SPATA31A1, SPATA31A3, SPATA31A5,
SPATA31A6, SPATA31A7, SPATA31C1, SPATA31C2, SPATA31E1, SPIN4, SPINT1, SPON1, SPON2, SPP1, SPRY4, SPSB4, SPTLC3, SQOR, SRC, SRPX, SRPX2, SSC5D, SSH3, SST, ST14, ST3GAL1, ST3GAL6, ST6GAL1, ST6GALNAC4,
ST6GALNAC5, ST8SIA6, STARD13, STARD4, STAT6, STC1, STC2, STING1, STK26, STON1, STON1-GTF2A1L, STT3A, SULF2, SULT1C3, SULT1C4, SVEP1, SYDE1, SYNJ2, SYNPO, SYNPO2, SYNPO2L, SYT10, SYT4, SZRD1, TACSTD2,
TAGLN, TAGLN2, TBC1D16, TBC1D8B, TBC1D9, TBX20, TBX4, TBXT, TCEAL3, TCEAL5, TCEAL8, TCEAL9, TCF21, TCIM, TCL1A, TDO2, TEK, TENM2, TENT5B, TFAP2A, TFE3, TFPI, TFPI2, TFRC, TGFB1,
TGFB1I1, TGFB2, TGFB3, TGFBI, TGFBR2, TGFBR3, TGM2, THBD, THBS1, THSD7A, THY1, TICAM1, TIMP1, TIMP3, TLL1, TLR3, TM4SF1, TMCO1, TMED5, TMEM132A, TMEM132D, TMEM141, TMEM144, TMEM151A, TMEM154,
TMEM190, TMEM200A, TMEM229B, TMEM255A, TMEM51, TMEM88, TMSB10, TMSB4X, TMTC1, TMUB1, TNC, TNFAIP3, TNFRSF10A, TNFRSF10B, TNFRSF10C, TNFRSF10D, TNFRSF11B, TNFRSF12A, TNFRSF1A, TNFRSF1B, TNFRSF21, TNFRSF9, TNNI1, TNNT2, TNS1,
TP53, TP53I11, TP53INP2, TPM1, TPM4, TRAPPC5, TREML2, TRIB3, TRIL, TRIM29, TRIM38, TRIM55, TRIM56, TRIP6, TRPC6, TSC22D3, TSPAN12, TSPAN2, TSPAN9, TSPO, TST, TTYH3, TUBB3, TUBB6, UBALD1,
UGDH, UGT2B10, UGT2B11, UGT2B15, UGT2B17, UGT2B28, UGT2B4, UGT2B7, ULBP1, ULBP2, ULBP3, UMODL1, UNC45A, UNC5B, UNC5C, VASH2, VASN, VASP, VCAN, VDAC1, VGF, VGLL3, VIM, VMP1, VRTN,
VTN, WIF1, WIPF1, WLS, WNT2, WWTR1, XDH, YBX1, ZDHHC12, ZFP36, ZFP36L1, ZFP42, ZHX2, ZNF358, ZNF467, ZNF579, ZNF629, ZNF703, ZNF804A, ZSCAN10
